DAN-G
Homo sapiens, Harmonizome dataset COSMIC Cell Line Gene CNV Profiles

Set type: cell line
Association: gene-cell line associations by copy number variation of gene across cell lines
Measurement: copy number variation by microarray

High copy number (132):
- ANXA1 (annexin A1)
- TMC1 (transmembrane channel like 1)
- ALDH1A1 (aldehyde dehydrogenase 1 family member A1)
- MIR3666 (microRNA 3666)
- MDFIC (MyoD family inhibitor domain containing)
- FOXP2 (forkhead box P2)
- TES (testin LIM domain protein)
- TFEC (transcription factor EC)
- CAV2 (caveolin 2)
- CAV1 (caveolin 1)
- ST7-AS2 (ST7 antisense RNA 2)
- ST7-OT4 (ST7 overlapping transcript 4)
- ST7-AS1 (ST7 antisense RNA 1)
- ST7 (suppression of tumorigenicity 7)
- MET (MET proto-oncogene, receptor tyrosine kinase)
- CAPZA2 (capping actin protein of muscle Z-line subunit alpha 2)
- SNORA25 (small nucleolar RNA, H/ACA box 25)
- USP17L7 (ubiquitin specific peptidase 17 like family member 7)
- DEFB136 (defensin beta 136)
- LOC392196 (ubiquitin specific peptidase 17 like family member 2 pseudogene)
- ZNF705D (zinc finger protein 705D)
- DEFB134 (defensin beta 134)
- MSRA (methionine sulfoxide reductase A)
- DEFB135 (defensin beta 135)
- C8orf74 (chromosome 8 open reading frame 74)
- PRSS55 (serine protease 55)
- RP1L1 (RP1 like 1)
- SOX7 (SRY-box transcription factor 7)
- PINX1 (PIN2 (TERF1) interacting telomerase inhibitor 1)
- MIR1322 (microRNA 1322)
- USP17L2 (ubiquitin specific peptidase 17 like family member 2)
- FAM66D (family with sequence similarity 66 member D)
- CTSB (cathepsin B)
- FDFT1 (farnesyl-diphosphate farnesyltransferase 1)
- FAM90A2P (family with sequence similarity 90 member A2, pseudogene)
- LINC02905 (long independently transcribed non-coding RNA 2905)
- DEFB130A (defensin beta 130A)
- FAM86B1 (family with sequence similarity 86 member B1 (gene/pseudogene))
- NEIL2 (nei like DNA glycosylase 2)
- GATA4 (GATA binding protein 4)
- BLK (BLK proto-oncogene, Src family tyrosine kinase)
- SLC35G5 (solute carrier family 35 member G5)
- FAM167A-AS1 (FAM167A antisense RNA 1)
- LINC00208 (long independently transcribed non-coding RNA 208)
- FAM167A (family with sequence similarity 167 member A)
- MIR598 (microRNA 598)
- TDH (L-threonine dehydrogenase (pseudogene))
- XKR6 (XK related 6)
- MTMR9 (myotubularin related protein 9)
- LOC100506990
- UNC5D (unc-5 netrin receptor D)
- RERGL (RERG like)
- ADAM2 (ADAM metallopeptidase domain 2)
- CAPZA3 (capping actin protein of muscle Z-line subunit alpha 3)
- PIK3C2G (phosphatidylinositol-4-phosphate 3-kinase catalytic subunit type 2 gamma)
- PLCZ1 (phospholipase C zeta 1)
- MIR3974 (microRNA 3974)
- SLCO1C1 (solute carrier organic anion transporter family member 1C1)
- RNF5P1 (ring finger protein 5 pseudogene 1)
- TACC1 (transforming acidic coiled-coil containing protein 1)
- AEBP2 (AE binding protein 2)
- PDE3A (phosphodiesterase 3A)
- LOC100506393
- PLEKHA5 (pleckstrin homology domain containing A5)
- LINC03042 (long independently transcribed non-coding RNA 3042)
- LOC100130964 (ADAM metallopeptidase domain 3A-like)
- LSM1 (LSM1 homolog, mRNA degradation associated)
- SLCO1B3 (solute carrier organic anion transporter family member 1B3)
- SLCO1B7 (solute carrier organic anion transporter family member 1B7 (putative))
- SLCO1B1 (solute carrier organic anion transporter family member 1B1)
- BAG4 (BAG cochaperone 4)
- STAR (steroidogenic acute regulatory protein)
- ADAM18 (ADAM metallopeptidase domain 18)
- IAPP (islet amyloid polypeptide)
- FGFR1 (fibroblast growth factor receptor 1)
- ASH2L (ASH2 like, histone lysine methyltransferase complex subunit)
- PLPP5 (phospholipid phosphatase 5)
- PYROXD1 (pyridine nucleotide-disulphide oxidoreductase domain 1)
- EIF4EBP1 (eukaryotic translation initiation factor 4E binding protein 1)
- GOLT1B (golgi transport 1B)
- RECQL (RecQ like helicase)
- SLCO1A2 (solute carrier organic anion transporter family member 1A2)
- LETM2 (leucine zipper and EF-hand containing transmembrane protein 2)
- NSD3 (nuclear receptor binding SET domain protein 3)
- GYS2 (glycogen synthase 2)
- DDHD2 (DDHD domain containing 2)
- LDHB (lactate dehydrogenase B)
- ZNF703 (zinc finger protein 703)
- ADGRA2 (adhesion G protein-coupled receptor A2)
- ERLIN2 (ER lipid raft associated 2)
- RAB11FIP1 (RAB11 family interacting protein 1)
- PLPBP (pyridoxal phosphate binding protein)
- ADRB3 (adrenoceptor beta 3)
- BRF2 (BRF2 general transcription factor IIIB subunit)
- LOC728024
- GOT1L1 (glutamic-oxaloacetic transaminase 1 like 1)
- KCNJ8 (potassium inwardly rectifying channel subfamily J member 8)
- ST8SIA1 (ST8 alpha-N-acetyl-neuraminide alpha-2,8-sialyltransferase 1)
- CMAS (cytidine monophosphate N-acetylneuraminic acid synthetase)
- ABCC9 (ATP binding cassette subfamily C member 9)
- KLHL42 (kelch like family member 42)
- MANSC4 (MANSC domain containing 4)
- REP15 (RAB15 effector protein)
- MRPS35 (mitochondrial ribosomal protein S35)
- ETNK1 (ethanolamine kinase 1)
- PPFIBP1 (PPFIB scaffold protein 1)
- PTHLH (parathyroid hormone like hormone)
- C2CD5 (C2 calcium dependent domain containing 5)
- SMCO2 (single-pass membrane protein with coiled-coil domains 2)
- FGFR1OP2 (FGFR1 oncogene partner 2)
- TM7SF3 (transmembrane 7 superfamily member 3)
- MED21 (mediator complex subunit 21)
- BMAL2 (basic helix-loop-helix ARNT like 2)
- C12orf71 (chromosome 12 open reading frame 71)
- STK38L (serine/threonine kinase 38 like)
- BHLHE41 (basic helix-loop-helix family member e41)
- INTS13 (integrator complex subunit 13)
- MIR920 (microRNA 920)
- RASSF8-AS1 (RASSF8 antisense RNA 1)
- RASSF8 (Ras association domain family member 8)
- MIR4302 (microRNA 4302)
- SSPN (sarcospan)
- ITPR2 (inositol 1,4,5-trisphosphate receptor type 2)
- LINC00477 (long independently transcribed non-coding RNA 477)
- SOX5 (SRY-box transcription factor 5)
- BCAT1 (branched chain amino acid transaminase 1)
- LINC02909 (long independently transcribed non-coding RNA 2909)
- IRAG2 (inositol 1,4,5-triphosphate receptor associated 2)
- DNAI7 (dynein axonemal intermediate chain 7)
- ETFRF1 (electron transfer flavoprotein regulatory factor 1)
- KRAS (KRas proto-oncogene, GTPase)
- SNORD112 (small nucleolar RNA, C/D box 112)

Low copy number (37):
- FAM120C (family with sequence similarity 120 member C)
- PHF8 (PHD finger protein 8)
- WNK3 (WNK lysine deficient protein kinase 3)
- ZNF705A (zinc finger protein 705A)
- OR52N5 (olfactory receptor family 52 subfamily N member 5)
- MIR876 (microRNA 876)
- MIR873 (microRNA 873)
- C9orf72 (C9orf72-SMCR8 complex subunit)
- IFNK (interferon kappa)
- EQTN (equatorin)
- MOB3B (MOB kinase activator 3B)
- REXO6P (RNA exonuclease 6, pseudogene)
- FAM66A (family with sequence similarity 66 member A)
- LRRC19 (leucine rich repeat containing 19)
- TEK (TEK receptor tyrosine kinase)
- PLAA (phospholipase A2 activating protein)
- CAAP1 (caspase activity and apoptosis inhibitor 1)
- IFT74 (intraflagellar transport 74)
- ZNF826P (zinc finger protein 826, pseudogene)
- LOC649352 (ubiquitin carboxyl-terminal hydrolase 17-like protein 2-like)
- LINGO2 (leucine rich repeat and Ig domain containing 2)
- LOC100506422
- TUSC1 (tumor suppressor candidate 1)
- OR2T11 (olfactory receptor family 2 subfamily T member 11)
- OR2T10 (olfactory receptor family 2 subfamily T member 10)
- IZUMO3 (IZUMO family member 3)
- IFNA5 (interferon alpha 5)
- KLHL9 (kelch like family member 9)
- ELAVL2 (ELAV like RNA binding protein 2)
- IFNA6 (interferon alpha 6)
- IFNA13 (interferon alpha 13)
- IFNA2 (interferon alpha 2)
- OR52N1 (olfactory receptor family 52 subfamily N member 1)
- IFNA8 (interferon alpha 8)
- IFNA1 (interferon alpha 1)
- BTNL3 (butyrophilin like 3)
- IFNE (interferon epsilon)
